medial olfactory tract
Danio rerio, ZFIN single-gene phenotypes, by affected structure or process

Telencephalic white matter which extends between the olfactory bulb and the ipsilateral ventral telencephalon and carries secondary olfactory fibers. From Neuroanatomy of the Zebrafish Brain.

Identifier: ZFA:0000238
Synonyms: tractus olfactorius medialis
Parent terms: is a telencephalic white matter
Aspect: zebrafish anatomy

Genes whose perturbation gives this phenotype (1):
- tsc2 (TSC complex subunit 2): (axon spatial pattern) tsc2<vu242/vu242>; cu2Tg ZDB-PUB-200115-3; (morphology) tsc2<vu242/+>; cu2Tg ZDB-PUB-200115-3; (axonal fasciculation disrupted) tsc2<vu242/+>; cu2Tg ZDB-PUB-200115-3; 5 more
